Organism: Homo sapiens
Source: Harmonizome dataset GAD Gene-Disease Associations
Set type: disease
Association: gene-disease associations curated from genetic association studies
Measurement: genetic association by data aggregation from genome-wide association and other genetic association studies

Genes (8):
- ACE (angiotensin I converting enzyme)
- APOC1 (apolipoprotein C1)
- APOE (apolipoprotein E)
- DRD2 (dopamine receptor D2)
- ESR1 (estrogen receptor 1)
- ESR2 (estrogen receptor 2)
- NOS3 (nitric oxide synthase 3)
- SPAST (spastin)

Gene set: cognitive impairment
Abnormality in the process of thought including the ability to process information. (Human Phenotype Ontology, HP_0100543)
